tRNA (guanine(18)-2'-O-ribose)-methyltransferase activity
Xenopus tropicalis, Gene Ontology annotations

Catalysis of the reaction: S-adenosyl-L-methionine + guanosine 18 in tRNA= S-adenosyl-L-homocysteine + 2'-O-methylguanosine 18 in tRNA + H+.

Identifier: GO:0141100
Synonyms: tRNA (guanine(18)-2'-O-)-methyltransferase activity; tRNA (guanosine(18)-2'-O)-methyltransferase activity
Parent terms: is a tRNA (guanine) methyltransferase activity
Aspect: molecular function
Evidence codes: IEA electronic annotation

Genes annotated directly (1):
- tarbp1 (TAR (HIV-1) RNA binding protein 1): enables, IEA
